Gene group: Madf-bess domain transcription factors (MADF-BESS-TF)
Species: Drosophila melanogaster
Database: FlyBase gene groups
Identifier: FBgg0000763
Parent terms: subgroup of Helix-turn-helix transcription factors (HTH); subgroup of Madf-bess domain proteins (MADF-BESS)

Members (3):
- Dlip3 (Dorsal interacting protein 3)
- stwl (stonewall)
- Adf1 (Adh transcription factor 1)
